Disease: immunodeficiency 132B
Species: Homo sapiens
Database: Alliance of Genome Resources disease annotations
Description: A primary immunodeficiency disease that is characterized by recurrent upper and lower respiratory infections caused by various pathogens beginning in childhood, B-cell lymphoid hyperplasia, and dysregulation of T-cell subsets and function and that has material basis in heterozygous loss-of-function mutation in the TRAF3 gene on chromosome 14q32.
Identifier: DOID:0061097
Synonyms: IMD132B
Parent terms: is a autosomal dominant disease; is a primary immunodeficiency disease
Evidence codes: IAGP association of genotype and phenotype

Associated genes (1):
- TRAF3 (TNF receptor associated factor 3): implicated, IAGP
